Pneumonia eosinophilic
Homo sapiens, Enrichr library Rare Diseases GeneRIF Gene Lists

Set type: genes associated with a disease
Resource: https://www.ncbi.nlm.nih.gov/gene/about-generif

Genes (74):
- ABCB1 (ATP binding cassette subfamily B member 1)
- ADAM8 (ADAM metallopeptidase domain 8)
- BDNF (brain derived neurotrophic factor)
- CARD11 (caspase recruitment domain family member 11)
- CCL11 (C-C motif chemokine ligand 11)
- CCL16 (C-C motif chemokine ligand 16)
- CCL17 (C-C motif chemokine ligand 17)
- CCL18 (C-C motif chemokine ligand 18)
- CCL19 (C-C motif chemokine ligand 19)
- CCL21 (C-C motif chemokine ligand 21)
- CCL26 (C-C motif chemokine ligand 26)
- CCL5 (C-C motif chemokine ligand 5)
- CCR3 (C-C motif chemokine receptor 3)
- CCR7 (C-C motif chemokine receptor 7)
- CD14 (CD14 molecule)
- CNR2 (cannabinoid receptor 2)
- CXCR2 (C-X-C motif chemokine receptor 2)
- CYP3A5 (cytochrome P450 family 3 subfamily A member 5)
- CYSLTR2 (cysteinyl leukotriene receptor 2)
- DOCK8 (dedicator of cytokinesis 8)
- EPX (eosinophil peroxidase)
- FLT3LG (fms related receptor tyrosine kinase 3 ligand)
- FOXP3 (forkhead box P3)
- GLCCI1 (glucocorticoid induced 1)
- GPR183 (G protein-coupled receptor 183)
- GSTM1 (glutathione S-transferase mu 1)
- IDO1 (indoleamine 2,3-dioxygenase 1)
- IL13 (interleukin 13)
- IL13RA2 (interleukin 13 receptor subunit alpha 2)
- IL17A (interleukin 17A)
- IL1B (interleukin 1 beta)
- IL1RN (interleukin 1 receptor antagonist)
- IL25 (interleukin 25)
- IL33 (interleukin 33)
- IL33R (interleukin 33 receptor)
- IL4 (interleukin 4)
- IL4R (interleukin 4 receptor)
- IL5 (interleukin 5)
- IL5RA (interleukin 5 receptor subunit alpha)
- IL6ST (interleukin 6 cytokine family signal transducer)
- IL7 (interleukin 7)
- ITGAM (integrin subunit alpha M)
- LGALS9 (galectin 9)
- LMAN1 (lectin, mannose binding 1)
- MAP2K3 (mitogen-activated protein kinase kinase 3)
- MMP9 (matrix metallopeptidase 9)
- MUC1 (mucin 1, cell surface associated)
- MUC5AC (mucin 5AC, oligomeric mucus/gel-forming)
- NAT2 (N-acetyltransferase 2)
- NFKB1 (nuclear factor kappa B subunit 1)
- P2RY12 (purinergic receptor P2Y12)
- PARP1 (poly(ADP-ribose) polymerase 1)
- PIM1 (Pim-1 proto-oncogene, serine/threonine kinase)
- PLA2G5 (phospholipase A2 group V)
- POSTN (periostin)
- PRG2 (proteoglycan 2, pro eosinophil major basic protein)
- PTGDS (prostaglandin D2 synthase)
- RAB27A (RAB27A, member RAS oncogene family)
- RNASE2 (ribonuclease A family member 2)
- RNASE3 (ribonuclease A family member 3)
- S100A12 (S100 calcium binding protein A12)
- S100A9 (S100 calcium binding protein A9)
- SCGB1A1 (secretoglobin family 1A member 1)
- SFTPA1 (surfactant protein A1)
- SFTPD (surfactant protein D)
- SOCS1 (suppressor of cytokine signaling 1)
- SPP1 (secreted phosphoprotein 1)
- STAT3 (signal transducer and activator of transcription 3)
- TGFB1 (transforming growth factor beta 1)
- TIMP1 (TIMP metallopeptidase inhibitor 1)
- TNF (tumor necrosis factor)
- TNFRSF4 (TNF receptor superfamily member 4)
- TNFSF4 (TNF superfamily member 4)
- TPT1 (tumor protein, translationally-controlled 1)
